protein heterodimerization activity
Nakaseomyces glabratus CBS 138, Gene Ontology annotations

Binding to a nonidentical protein to form a heterodimer.

Identifier: GO:0046982
Parent terms: is a protein dimerization activity
Aspect: molecular function
Evidence codes: IEA electronic annotation; ISO sequence orthology

Genes annotated directly (2):
- PEX1 (AAA family ATPase peroxin 1): enables, ISO PMID:16978390
- PEX6 (AAA family ATPase peroxin 6): enables, ISO PMID:16978390

Genes annotated directly: enables, IEA (31):
HHF2, CAGL0F07381g, CAGL0M01474g, CAGL0C04411g, HHT1, CAGL0J04400g, CAGL0H04829g, CAGL0I07837g, CAGL0H06897g, CAGL0C03531g, CAGL0L08778g, HTB1, CAGL0F07249g, HHF3, HHT2, HHF1, CAGL0B01903g, HAP5, CAGL0J05280g, HHT3, SPT7, SPT3, CAGL0K11440g, HTZ1, CAGL0I03432g,
CAGL0M05005g, CSE4, CAGL0C04389g, CAGL0E01397g, CAGL0B03355g, CAGL0I08635g
